Set: Multiple endocrine neoplasia type 2B
Species: Homo sapiens
Database: Enrichr library Rare Diseases AutoRIF ARCHS4 Predictions
Set type: genes associated with a disease
Resource: https://amp.pharm.mssm.edu/geneshot/

Genes (200):
ABCD1, ACIN1, ACTN4, ACTR2, ADAR, ADIPOR2, AKT1, ANAPC2, ANKRD52, ANXA11, AP3D1, APH1A, ARAP1, ARFGEF2, ARHGEF11, ARHGEF2, ATXN1L, ATXN2L, ATXN7L3, B4GALT5, BAG6, BCL9L, BLTP2, CANT1, CARM1,
CCAR2, CDC42BPB, CENPB, CERS2, CHMP4B, CHPF2, CIC, CLCN7, CLTC, CLUH, CMTR1, CNOT1, CNOT12, CPSF7, CTDSP1, CTDSP2, CTNNA1, CTNND1, DCAF15, DDX42, DHX38, DIAPH1, DIDO1, DLST, DNM2,
DVL3, EHBP1L1, EIF3B, EIF4G1, ELF4, ERF, ERGIC1, ESRRA, FAM120A, FBRS, FLII, FURIN, GAA, GAK, GANAB, GATAD2A, GCN1, GLYR1, GNB2, GPR107, GRINA, HDGF, HDLBP, HIRA, HMGXB3,
HNRNPL, HNRNPUL1, HTT, HUWE1, IGF2R, IL13RA1, ILRUN, INF2, INPPL1, INTS1, ISY1-RAB43, KDM2A, KDM3B, KDM5C, KHNYN, KHSRP, LAMP1, LARP1, LASP1, LRP10, LRP5, LRRC59, MAPKAPK2, MARK2, MCM3AP,
MGAT1, MGAT4B, MINK1, MLEC, MOGS, MYH9, MYO1C, MYO9B, NACC1, NCOR2, NDST1, NFE2L1, NOP9, NPLOC4, NUCB1, NUMA1, OGDH, OSBP, P4HB, PACSIN2, PBX2, PCNX3, PHRF1, PICALM, PIEZO1,
PLCB3, PLXNB2, PNPLA6, POM121, PPP6R1, PRPF8, PRRC2A, PTBP1, RAB35, RAD23B, RALGAPB, RAPGEF1, REXO1, RNF169, RRBP1, RUSF1, RXRA, SBF1, SBNO2, SCAF1, SCRIB, SDF4, SEC16A, SEC24C, SEC61A1,
SEPTIN9, SH3BP5L, SLC39A7, SLC4A2, SMARCD2, SMG5, SP1, SRCAP, SRRM2, STRN, STRN4, SUPT6H, SZRD1, TAOK2, TATDN2, TBC1D2B, TBC1D9B, TCF20, TEP1, TFE3, TGOLN2, TLN1, TM9SF3, TMEM127, TMEM63B,
TRAF7, TRAPPC10, TRIM25, TRIP12, TRRAP, U2AF2, UBE2Z, UBE3C, UBP1, UBR4, UBTF, UPF1, USP19, USP32, VASP, WDR1, WDR26, WDR81, XAB2, ZC3H7B, ZDHHC5, ZFP91, ZNF592, ZNF865, ZSWIM8
